ATPase complex
Arabidopsis thaliana, Gene Ontology annotations

A protein complex which is capable of ATPase activity.

Identifier: GO:1904949
Parent terms: is a catalytic complex
Child terms with annotated genes: proton-transporting V-type ATPase complex (29); Ycf2/FtsHi complex (11); SWI/SNF superfamily-type complex (84)
Aspect: cellular component
Evidence codes: IBA biological aspect of ancestor

Genes annotated directly: part of, IBA (4):
PUX5, PUX4, AT3G21660, PUX3

Further genes annotated to more specific terms (124):
- AT1G18950 (DDT domain superfamily)
- AT1G05380 (Acyl-CoA N-acyltransferase with RING/FYVE/PHD-type zinc finger protein)
- RIN1 (P-loop containing nucleoside triphosphate hydrolases superfamily protein)
- EMB3144 (AAA-type ATPase family protein)
- AT2G25610 (ATPase, F0/V0 complex, subunit C protein)
- SWI3B (switch subunit 3)
- VHA-A3 (vacuolar proton ATPase A3)
- AT3G49830 (P-loop containing nucleoside triphosphate hydrolases superfamily protein)
- DET3 (vacuolar ATP synthase subunit C (VATC) / V-ATPase C subunit / vacuolar proton pump C subunit (DET3))
- AT3G52100 (RING/FYVE/PHD-type zinc finger family protein)
- EMB2083 (AAA-type ATPase family protein)
- MBD9 (methyl-CPG-binding domain 9)
- NF-YB11 (nuclear factor Y, subunit B11)
- GAS41 (YEATS family protein)
- AT1G20670 (DNA-binding bromodomain-containing protein)
- VMA10 (vacuolar membrane ATPase 10)
- AT1G56460 (HIT zinc finger and PAPA-1-like domain-containing protein)
- VAB1 (ATPase, V1 complex, subunit B protein)
- AT2G47350 (HIT zinc finger and PAPA-1-like domain-containing protein)
- INO80 (DNA helicase INO80-like protein)
- SWI3C (SWITCH/sucrose nonfermenting 3C)
- VHA-C3 (vacuolar-type H[+]-ATPase C3)
- AT4G18400 (uncharacterized protein)
- emb2458 (FtsH extracellular protease family)
- CHR23 (homeotic protein regulator)
- GIF2 (GRF1-interacting factor 2)
- SYD (P-loop containing nucleoside triphosphate hydrolases superfamily protein)
- AT1G60700 (SMAD/FHA domain-containing protein)
- UCH1 (Peptidase C12, ubiquitin carboxyl-terminal hydrolase 1)
- SDG29 (SET domain group 29)
- AN3 (SSXT family protein)
- ARP9 (actin-related protein 9)
- AT5G55290 (ATPase, V0 complex, subunit E)
- SHH2 (DNA-BINDING TRANSCRIPTION FACTOR 2)
- GIF3 (GRF1-interacting factor 3)
- RLT2 (Homeodomain-like transcriptional regulator)
- AT4G38495 (chromatin-remodeling complex subunit)
- MBD3 (methyl-CPG-binding domain 3)
- AVA-P1 (ATPase, F0/V0 complex, subunit C protein)
- AT5G55210 (uncharacterized protein)
- TUF (vacuolar ATP synthase subunit E1)
- AT4G02620 (vacuolar ATPase subunit F family protein)
- AT1G20770 (coiled-coil protein)
- EMB1923 (embryo defective 1923)
- FTSH12 (FTSH protease 12)
- AT1G76380 (DNA-binding bromodomain-containing protein)
- AT5G25580 (uncharacterized protein)
- BSH (transcription regulatory protein SNF5, putative (BSH))
- AT1G32730 (electron carrier/iron ion-binding protein)
- VATG3 (vacuolar ATP synthase G3)
- CHR11 (chromatin-remodeling protein 11)
- AT3G51500 (uncharacterized protein)
- AT1G02290 (uncharacterized protein)
- AT1G09060 (JmjC domain protein JMJ24)
- AT3G58730 (vacuolar ATP synthase subunit D (VATD) / V-ATPase D subunit / vacuolar proton pump D subunit (VATPD))
- SWC2 (DNA binding protein SWC2)
- AT5G17510 (mediator of RNA polymerase II transcription subunit-like protein)
- ROS4 (Acyl-CoA N-acyltransferase with RING/FYVE/PHD-type zinc finger protein)
- AT5G13950 (nuclear factor kappa-B-binding protein)
- FtsHi1 (FtsH extracellular protease family)
- AT3G45830 (nuclear factor kappa-B-binding-like protein)
- AVA-P4 (vacuolar H+-pumping ATPase 16 kDa proteolipid subunit 4)
- PIE1 (SNF2 domain-containing protein / helicase domain-containing protein)
- YY1 (zinc finger (C2H2 type) family protein)
- AT5G22760 (PHD finger family protein)
- BRM (transcription regulatory protein SNF2)
- VHA-A (vacuolar ATP synthase subunit A)
- ARP5 (actin-related protein 5)
- AT3G28710 (ATPase, V0/A0 complex, subunit C/D)
- AT5G59500 (protein C-terminal S-isoprenylcysteine carboxyl O-methyltransferase)
- SDG16 (SET domain protein 16)
- ARP7 (actin-related protein 7)
- FHA2 (SMAD/FHA domain-containing protein)
- AT3G20280 (RING/FYVE/PHD zinc finger superfamily protein)
- VAG2 (vacuolar ATP synthase subunit G2)
- AT2G16510 (ATPase, F0/V0 complex, subunit C protein)
- AVA-P2 (ATPase, F0/V0 complex, subunit C protein)
- UCH2 (Peptidase C12, ubiquitin carboxyl-terminal hydrolase 1)
- AT3G28715 (ATPase, V0/A0 complex, subunit C/D)
- AT5G08630 (DDT domain-containing protein)
- CHC1 (SWIB/MDM2 domain superfamily protein)
- emb2737 (embryo defective 2737)
- AT5G38690 (Zinc-finger domain of monoamine-oxidase A repressor R1 protein)
- AT5G22210 (aspartyl/glutamyl-tRNA (Asn/Gln) amidotransferase subunit B)
- ycf2 (Ycf2)
- emb1967 (Forkhead-associated (FHA) domain-containing protein)
- CHB3 (DNA-binding family protein)
- AT2G17930 (Phosphatidylinositol 3- and 4-kinase family protein with FAT domain-containing protein)
- AT5G57910 (ribosomal RNA small subunit methyltransferase G)
- AT5G67630 (P-loop containing nucleoside triphosphate hydrolases superfamily protein)
- MDH (malate dehydrogenase)
- AT3G42050 (vacuolar ATP synthase subunit H family protein)
- VHA-E3 (vacuolar H+-ATPase subunit E isoform 3)
- AT1G75530 (Forkhead-associated (FHA) domain-containing protein)
- AT5G55040 (DNA-binding bromodomain-containing protein)
- AT3G06660 (PAPA-1-like family protein / zinc finger (HIT type) family protein)
- AT5G07980 (dentin sialophosphoprotein-like protein)
- AT1G67780 (Zinc-finger domain of monoamine-oxidase A repressor R1 protein)
- AT5G12400 (PHD-finger and DNA binding domain-containing protein)
- ATCHR12 (SNF2/Brahma-type chromatin-remodeling protein CHR12)
- AT4G14920 (Acyl-CoA N-acyltransferase with RING/FYVE/PHD-type zinc finger protein)
- VAB3 (ATPase, V1 complex, subunit B protein)
- AT4G36080 (phosphotransferases/inositol or phosphatidylinositol kinase)
- AT2G47210 (myb-like transcription factor family protein)
- ARP4 (actin-related protein 4)
- PTM (PHD type transcription factor with transmembrane domain protein (PTM))
- MSI3 (Transducin family protein / WD-40 repeat family protein)
- AT4G26710 (ATPase, V0 complex, subunit E)
- CHR17 (chromatin remodeling factor17)
- SEF (HIT-type Zinc finger family protein)
- SWI3A (SWITCH/sucrose nonfermenting 3A)
- MBD02 (methyl-CPG-binding domain protein 02)
- AT4G30630 (uncharacterized protein)
- VHA-A1 (vacuolar proton ATPase A1)
- ARP6 (actin-related protein 6)
- LFR (ARM repeat superfamily protein)
- VAB2 (ATPase, V1 complex, subunit B protein)
- AT4G32530 (ATPase, F0/V0 complex, subunit C protein)
- AT5G07940 (dentin sialophosphoprotein-like protein)
- AT3G03460 (mediator of RNA polymerase II transcription subunit-like protein)
- REF6 (relative of early flowering 6)
- VHA-E2 (vacuolar H+-ATPase subunit E isoform 2)
- VHA-A2 (vacuolar proton ATPase A2)
- HB-1
